Phenotype: increased protein localization to pre-autophagosomal structure
Species: Schizosaccharomyces pombe
Database: PomBase single-locus phenotype annotations
Description: A cell phenotype observed in the vegetative growth phase of the life cycle in which the localization of a protein to the pre-autophagosomal structure is increased.
Identifier: FYPO:0002616
Synonyms: increased protein localisation to pre-autophagosomal structure; increased protein localization to PAS; increased protein localization to pre-autophagosomal structure during vegetative growth
Parent terms: is a abnormal protein localization to pre-autophagosomal structure

Genes whose perturbation gives this phenotype (8):
- atg1802 (phosphatidylinositol-3,5-bisphosphate binding protein Atg1802): atg1802delta (deletion, microscopy) PMID:23950735
- atg1803 (WD repeat-containing protein Atg1803): atg1803delta (deletion, microscopy) PMID:23950735
- atg2 (autophagy-associated protein Atg2): atg2delta (deletion, microscopy) PMID:23950735
- hsp3101 (glyoxylase III Hsp3101): hsp3101delta (deletion, microscopy) PMID:26624998
- hsp3102 (glyoxylase III Hsp3102): hsp3102delta (deletion, microscopy) PMID:26624998
- hsp3103 (ThiJ domain protein, glyoxylase III): hsp3103delta (deletion, microscopy) PMID:26624998
- hsp3104 (ThiJ domain protein, glyoxylase III): hsp3104delta (deletion, microscopy) PMID:26624998
- hsp3105 (ThiJ domain protein, glyoxylase III): hsp3105delta (deletion, microscopy) PMID:26624998
